# I band

Organism: Gallus gallus
Source: Gene Ontology annotations
Aspect: cellular component
Evidence codes: IBA biological aspect of ancestor; IEA electronic annotation; ISS sequence or structural similarity

A region of a sarcomere that appears as a light band on each side of the Z disc, comprising a region of the sarcomere where thin (actin) filaments are not overlapped by thick (myosin) filaments; contains actin, troponin, and tropomyosin; each sarcomere includes half of an I band at each end.

Genes annotated directly (5):
- A0A8V0ZKV7: is active in, IBA
- ATP2A1 (ATPase, Ca++ transporting, cardiac muscle, fast twitch 1): located in, ISS
- TUFT1 (tuftelin 1): is active in, IBA
- KLHL40 (kelch like family member 40): is active in, IBA | located in, IEA
- MYL3 (myosin, light chain 3, alkali; ventricular, skeletal, slow): is active in, IBA | located in, IEA

Genes annotated directly: located in, IEA (10):
MYPN TCAP CACNA1S CAPZB LOC101748756 REM1 A0A8V0ZUU8 ANKRD1 ACTC1 KAT2B

Further genes annotated to more specific terms (73):
A0A8V0XZS0, A0A8V0YZ16, A0A8V0Z3T2, ACTN1, ACTN2, ACTN4, ATP2B4, BAG3, BMP10, C10orf71, CACNA1D, CAPN3, CAPZA1, CAPZA2, CASQ2, CRYAB, CSRP1, CSRP3, CTNNB1, DES, DMD, DNAJB4, DNAJB6, DST, FBP2,
FHL2, FHL3, FRG1BP, GGPS1, HOMER1, HSPB1, JPH1, JUP, KCNN1, KCNN2, KCNN3, KRT24, LDB3, MYL12B, MYOZ1, MYOZ2, NEB, NEBL, NEXN, NOS1, NOS1AP, NRAP, OBSCN, PALLD, PARVA,
PARVB, PDLIM1, PDLIM3, PDLIM4, PDLIM5, PDLIM7, PGM5, PPP1R12A, PPP1R12B, PPP2R5A, RHOG2, RYR2, RYR3, SMN, SPTAN1, STUB1, SYNE2, SYNPO, SYNPO2, SYNPO2L, TRIM63, UNC45B, VCL

Identifier: GO:0031674
Synonyms: I disc; isotropic disc; J disc
Parent terms: is a cellular anatomical structure; part of sarcomere
Child terms with annotated genes: Z disc (77)
